Organism: Homo sapiens
Source: Rat Genome Database disease ontology annotations
Evidence codes: ISO sequence orthology

Genes annotated directly (6):
- IL33 (interleukin 33): ISO PMID:23148283; ISO PMID:24076431
- IL33R (interleukin 33 receptor): ISO PMID:23148283 | treatment, ISO PMID:24657070
- IL5 (interleukin 5): ISO PMID:8361777
- MAG (myelin associated glycoprotein): disease progression, ISO PMID:20399564
- MBP (myelin basic protein): disease progression, ISO PMID:20399564
- MOBP (myelin associated oligodendrocyte basic protein): disease progression, ISO PMID:20399564

Disease: angiostrongyliasis
A parasitic helminthiasis infectious disease that involves parasitic infection of the intestine, central nervous system and eyes by Angiostrongylus cantonensis or Angiostrongylus costaricensis.
Identifier: DOID:0050256
Synonyms: abdominal angiostrongyliasis; Angiostrongylus cantonensis infection; Angiostrongylus costaricensis infection; human eosinophilic meningitis; Intravitreal angiostrongyliasis; Parastrongylus costaricensis infection
Parent terms: is a Central Nervous System Helminthiasis; is a Intestinal Helminthiasis; is a Strongylida Infections; is a Parasitic Eye Infections
